Organism: Homo sapiens
Source: Enrichr library Jensen TISSUES
Set type: genes or proteins expressed in a tissue or cell type
Resource: http://tissues.jensenlab.org/

Genes (41):
ACTR6 AGAP3 ARL6IP4 ARMC1 CCZ1 CCZ1B CHMP2A CLPTM1 COX11 COX19 DAZAP1 DCAF7 DTD1 EIF3C EIF3G EIF3L ELP6 FPGT-TNNI3K GLRX IAH1 IPPK KIN LOXL1 MT-ATP6 MT-CO2
MT-TE NR1D1 OPN1LW PTGDR SAMD5 SCARNA13 SCGB1D4 SIGLEC12 SLF1 SLF2 SPO11 TMA7 TRIT1 YBEY ZFP1 ZNF830

Set: Anther
